# Misc_177, allen brain

Organism: Homo sapiens
Source: Human Reference Atlas ASCT+B tables
Organ: allen brain
References: Siletti, Kimberly et al. 2022. "Transcriptomic diversity of cell types across the adult human brain." bioRxiv. https://doi.org/10.1101/2022.10.12.511898; https://doi.org/10.1101/2022.10.12.511898

Gene markers (5):
CALCRL, COBLL1, CTC-535M15.2, RP11-719N9.1, VIPR2

Located in: brain
